Organism: Homo sapiens
Source: miEAA, HMDD precursor

microRNAs (2):
hsa-mir-126, hsa-mir-184

microRNA set: White Spot Syndrome Virus Infection
